# LINC00640

Organism: Homo sapiens
Source: Enrichr library lncHUB lncRNA Co-Expression
Set type: genes whose expression correlates most with the named gene across public RNA-seq samples
Resource: https://amp.pharm.mssm.edu/lnchub/

Genes (100):
- TUBA4A (tubulin alpha 4a)
- GJB5 (gap junction protein beta 5)
- PPP4R1 (protein phosphatase 4 regulatory subunit 1)
- CSTB (cystatin B)
- GNA15 (G protein subunit alpha 15)
- S1PR5 (sphingosine-1-phosphate receptor 5)
- GJB6 (gap junction protein beta 6)
- CLCA2 (chloride channel accessory 2)
- LGALS7 (galectin 7)
- PRRG4 (proline rich and Gla domain 4)
- GPR87 (G protein-coupled receptor 87)
- REEP4 (receptor accessory protein 4)
- LY6K (lymphocyte antigen 6 family member K)
- LTB4R (leukotriene B4 receptor)
- SERPINB5 (serpin family B member 5)
- KRT17 (keratin 17)
- DSC3 (desmocollin 3)
- SOX15 (SRY-box transcription factor 15)
- PITX1 (paired like homeodomain 1)
- BNC1 (basonuclin zinc finger protein 1)
- DENND2C (DENN domain containing 2C)
- IVL (involucrin)
- BICD2 (BICD cargo adaptor 2)
- HES2 (hes family bHLH transcription factor 2)
- KRT16 (keratin 16)
- SACK1C (scaffolding CK1 anchoring protein C)
- MAPK6 (mitogen-activated protein kinase 6)
- ADGRF4 (adhesion G protein-coupled receptor F4)
- TRIM16 (tripartite motif containing 16)
- IPPK (inositol-pentakisphosphate 2-kinase)
- DSG3 (desmoglein 3)
- SACK1G (scaffolding CK1 anchoring protein G)
- TP53AIP1 (tumor protein p53 regulated apoptosis inducing protein 1)
- KRT14 (keratin 14)
- CSTA (cystatin A)
- HCAR2 (hydroxycarboxylic acid receptor 2)
- KLC3 (kinesin light chain 3)
- S100A8 (S100 calcium binding protein A8)
- FABP5 (fatty acid binding protein 5)
- ANXA8 (annexin A8)
- DSP (desmoplakin)
- S100A9 (S100 calcium binding protein A9)
- DUSP7 (dual specificity phosphatase 7)
- PERP (p53 apoptosis effector related to PMP22)
- LTB4R2 (leukotriene B4 receptor 2)
- SACK1B (scaffolding CK1 anchoring protein B)
- FAT2 (FAT atypical cadherin 2)
- GJB2 (gap junction protein beta 2)
- CENPP (centromere protein P)
- HR (HR lysine demethylase and nuclear receptor corepressor)
- PARD6G (par-6 family cell polarity regulator gamma)
- RAET1L (retinoic acid early transcript 1L)
- ZNF750 (zinc finger protein 750)
- SPRR1B (small proline rich protein 1B)
- GJB3 (gap junction protein beta 3)
- RHOV (ras homolog family member V)
- ATP1B3 (ATPase Na+/K+ transporting subunit beta 3)
- CERS3 (ceramide synthase 3)
- FZD6 (frizzled class receptor 6)
- KCNK7 (potassium two pore domain channel subfamily K member 7)
- FANCE (FA complementation group E)
- SFN (stratifin)
- LAD1 (ladinin 1)
- TMEM40 (transmembrane protein 40)
- PKP1 (plakophilin 1)
- HAS3 (hyaluronan synthase 3)
- CAPNS2 (calpain small subunit 2)
- WDR53 (WD repeat domain 53)
- COL7A1 (collagen type VII alpha 1 chain)
- IL20RB (interleukin 20 receptor subunit beta)
- TRIM29 (tripartite motif containing 29)
- TRIM7 (tripartite motif containing 7)
- CRYBG2 (crystallin beta-gamma domain containing 2)
- LGALS7B (galectin 7B)
- PEDS1 (plasmanylethanolamine desaturase 1)
- ANXA8L1 (annexin A8 like 1)
- NECTIN1 (nectin cell adhesion molecule 1)
- PGLYRP4 (peptidoglycan recognition protein 4)
- ADAD2 (adenosine deaminase domain containing 2)
- KRT6A (keratin 6A)
- PGLYRP3 (peptidoglycan recognition protein 3)
- USH1G (USH1 protein network component sans)
- IRF6 (interferon regulatory factor 6)
- WNT7B (Wnt family member 7B)
- CDCA4 (cell division cycle associated 4)
- LYLDT1 (lysosomal-lipid droplet tether 1)
- S100A16 (S100 calcium binding protein A16)
- KRT5 (keratin 5)
- GLTP (glycolipid transfer protein)
- KRT6B (keratin 6B)
- TP63 (tumor protein p63)
- LY6D (lymphocyte antigen 6 family member D)
- ULBP2 (UL16 binding protein 2)
- MICALL1 (MICAL like 1)
- LYPD3 (LY6/PLAUR domain containing 3)
- TMEM154 (transmembrane protein 154)
- S100A2 (S100 calcium binding protein A2)
- FRMD6 (FERM domain containing 6)
- GSDMC (gasdermin C)
- NIPAL4 (NIPA like domain containing 4)
